Gene set: cytoskeleton
Species: Homo sapiens
Database: Harmonizome dataset Phosphosite Textmining Biological Term Annotations
Description: Any of the various filamentous elements that form the internal framework of cells, and typically remain after treatment of the cells with mild detergent to remove membrane constituents and soluble components of the cytoplasm. The term embraces intermediate filaments, microfilaments, microtubules, the microtrabecular lattice, and other structures characterized by a polymeric filamentous nature and long-range order within the cell. The various elements of the cytoskeleton not only serve in the maintenance of cellular shape but also have roles in other cellular functions, including cellular movement, cell division, endocytosis, and movement of organelles. (Gene Ontology, GO_0005856)
Set type: biological term
Association: protein-biological term associations by occurrence of biological term in abstracts of publications describing phosphosite on protein
Measurement: association by text-mining

Genes (293):
ABI1, ACP1, ACTN1, ACTN4, ADD1, ADD2, ADRB2, AJUBA, AKAP13, AKT1, AMPH, ANXA2, AQP2, ARHGAP35, ARHGAP5, ARHGDIA, ARHGEF2, ARHGEF7, ARPC1B, ARPC5, ASAP1, ASAP3, BAD, BAIAP2, BAIAP2L1,
BCL2, BCL2L11, BIRC5, CALD1, CANX, CAPZA1, CAV1, CAV2, CBL, CCDC88A, CD19, CD44, CD79A, CDH1, CDK5R1, CDKN1A, CDKN1B, CEACAM1, CFL1, CHN2, CKAP2, CNN3, CORO1A, CORO1B, CORO1C,
CREB1, CRK, CRYAB, CSF1R, CTNNB1, CTTN, DAB1, DAG1, DAPK1, DAPP1, DBNL, DCX, DLG4, DLGAP1, DMBT1, DMTN, DOCK6, DOK1, DPYSL2, DSTN, DTNB, DYNC1I1, DYNLT1, ECT2, EFNB2,
EGFR, ELAVL1, ELK1, ENAH, ENOSF1, EPB41, EPHA3, ERBB2, ESR1, EZR, FES, FGFR1, FHOD1, FLNA, FLOT2, FMR1, FOXO1, FSCN1, FYB1, GAB1, GAP43, GCSAM, GEM, GFAP, GIT1,
GMFG, GP1BA, GP1BB, GPHN, GSK3A, GSK3B, H3C1, HCLS1, HSPB1, HSPB6, IFI16, INSR, IQGAP1, IQGAP2, ITGA3, ITGA4, ITGAL, ITGB1, ITGB2, ITGB3, ITGB7, JAK2, JUN, KCNA2, KCNK2,
KIF2C, KRT17, KRT18, KRT8, L1CAM, LASP1, LAT, LAT2, LATS1, LCK, LCP1, LIMK1, LIMK2, LYN, MAP2, MAP2K1, MAP2K5, MAP3K11, MAP4, MAPK1, MAPK14, MAPK3, MAPK8, MAPK9, MAPKAPK2,
MAPRE3, MAPT, MARCKSL1, MCAM, MED28, MERTK, MET, MID1, MSN, MTOR, MTSS1, MYBPC3, MYH10, MYH9, MYL12B, MYL2, MYL9, MYLK, MYO5A, MYO6, MYOM1, NCF1, NECTIN2, NEDD9, NEFH,
NEFL, NEFM, NF2, NGEF, NHERF1, NOS3, NPHS1, NPM1, NREP, NYAP2, OCLN, ODF2, P2RX7, PAK1, PAK2, PAK3, PALLD, PARD6A, PDCD6IP, PDGFRB, PEAK1, PECAM1, PFN2, PIP5K1B, PKN1,
PLA2G4A, PLAU, PLCG1, PLD1, PLEC, PLN, PODXL, PPP1R12A, PPP1R14A, PPP1R9A, PPP1R9B, PRKAA1, PRKAA2, PRKCQ, PRKD1, PSTPIP1, PTK2, PTK2B, PTPN1, PTPN12, PTPRA, PXN, RAF1, RALB, RAPGEF1,
RAPH1, RDX, RELA, REM1, REM2, RET, RHBG, RHOB, ROCK2, RPS6KA1, RPS6KB1, RRAD, SDC1, SDC4, SH2B1, SH2D3C, SHC1, SKAP2, SLC9A1, SLC9A3, SLK, SMG9, SNTB2, SOCS3, SORBS3,
SOX9, SPRY4, SPTA1, SPTAN1, SRC, SRF, SSH1, SSH2, STAT1, STAT3, STK3, STK4, STMN1, STMN2, STMN3, SYK, SYN1, SYN2, SYN3, TAGLN, TAGLN2, TBCB, TIAM1, TNNI3, TNNT2,
TPM1, TRIO, TRIP6, TRPC3, TUBGCP6, VASP, VAV1, VCL, VIL1, VIM, WAS, WASF1, WASF3, WASL, WIPF1, WWTR1, YAP1, ZAP70
